Organism: Homo sapiens
Source: Harmonizome dataset CCLE Cell Line Gene Expression Profiles
Set type: cell line
Association: gene-cell line associations by differential expression of gene across cell lines
Measurement: gene expression by microarray

High expression (636):
TNK2, ZNF469, MRPL55, COA6, IRGC, LSG1, C1orf35, TBL1XR1, TSSC4, MRPS11, ZAN, TRIM11, RDH16, STARD7, LOC255654, KHDC1, TCF15, MPPED1, RPL3L, FBXO45, ZNF639, C3orf22, PTHLH, ACTL6A, BMS1,
ECE2, CAMSAP2, IPPK, LINC02878, APRT, SAC3D1, TBC1D21, SIPA1L3, CFAP251, OSGIN1, TSPAN17, XXYLT1, PROP1, ZRANB2-AS1, FAM47C, TUB, MRPL46, WDR53, BPNT2, TMEM208, DNAJB11, SMO, TEDC1, SURF2, RNF151,
CHRNE, NDUFB5, APTX, RHBDD3, GIT1, NTN3, EPN1, HIGD1B, FXR1, MIF, NKX2-8, ATAD3C, HAP1, MRPL47, KRT3, JMJD4, RNPEP, TIGD5, FUT5, MTOR, PANX2, DCUN1D1, OR7C2, PCDHA5, RPP40,
CHADL, CCDC97, MTLN, NSUN2, ACTG1, SPRR2G, MGAT5B, LHX5, HMGA1P4, SNORA71B, SLC22A6, C2CD4B, CDK5RAP2, PCYOX1, FOXO4, USP13, PLK5, RTEL1-TNFRSF6B, PRM2, NGRN, COL7A1, KHDC3L, GJC2, KLK9, POLG,
RNF214, PTCRA, CRTC3, SESN3, NACC1, PIK3CA, ABHD16B, DNAAF9, MRPL18, ARMC5, DNAJC19, C6orf47, AVP, SPR, ANKRD24, EMC9, CLCNKB, TRPM5, LAMTOR4, PRX, HRAS, TMCC2, PCYT1A, RAB4A, DAO,
LOC283335, FZD9, LIM2, GALNT18, SSPOP, TXN, ADH7, SOST, RPLP2, LYRM2, WDR5, FAM168B, KMT5C, CIMAP1D, KRTDAP, EXOSC3, TMCO2, LOC100506175, PSMB5, ZNF408, ESPNL, SELENOI, PNCK, EDC4, ATAD3B,
BAZ1B, PNMA3, PNPLA5, IGHV1-46, NOS2, MRGPRG-AS1, ARVCF, TRARG1, TGM3, DNAH17, TPRG1, TFCP2L1, POLR2L, GNRH2, TBC1D26, GAN, KLHL25, NDUFS3, HBM, SFXN1, TP63, TENT4A, COX4I2, FNDC8, LY6G6F,
PPP1R3F, LCE3D, PSMB1, HTR1A, TIMM17A, MRPS12, ANKRD11, CCL26, MIDN, NR5A1, TMEM160, H1-7, CAMKK1, ZCCHC14, VPS9D1, NECAB2, CNTNAP2, MED10, LORICRIN, LOC100506314, UFSP1, LRRC45, COX4I1, NMRAL2P, KRT78,
VWA7, PRNT, STIMATE, REST, C14orf180, KEAP1, PAK2, AOPEP, PGAP2, DYNC1LI2, GPR25, KIAA1614, ESRG, SYAP1, CES1P1, SENP5, TMEM151A, WFIKKN1, LINGO3, OR5L2, CTDNEP1, SSTR3, ERVMER34-1, RBBP8NL, SLC7A8,
CYP11B2, BARX1, CHST7, MMP11, MRPL51, SCUBE1, NUP98, SNRPD3, OXER1, GNA11, KLK14, CEP170B, CBARP, KRT6A, IL25, PWWP2B, MYH13, CYP26A1, EFS, SNAP47, GTPBP6, FOXE1, TNK1, LSAMP-AS1, B4GALNT1,
IGLV4-60, CCDC85C, MRPL17, CPNE6, NTN1, SSTR5, SEM1, ZNF843, COL20A1, CNIH4, CDCA3, CCDC60, SLC6A17, MFN1, ZNF646, PRR14L, LINC00421, SFTPC, KRT31, FSHB, ARF1, MARCO, CXCL14, C9orf163, CHMP1A,
KIAA1671, PRKX, HEYL, SLC16A8, S100G, EN1, SLC30A3, LINC00029, A4GALT, PIGX, PHLDB3, CA7, GSK3A, PCDHA10, AOC4P, ZNRF4, CCL21, SLC52A1, NEU2, PLEKHN1, EGFL6, OBSCN, CRYBB3, KCNJ5, SPRR1A,
TRIM68, SLC22A23, KCNK7, RTEL1, IAH1, PLCB3, NECTIN1, FAM185A, GLI1, KCNK16, ZP4, PSKH1, PDCD5, GRWD1, ABCF3, EMC8, LOC100506374, RPUSD1, SENP3, DRD4, PITX3, LYSMD4, MESD, BAIAP3, SSC4D,
GDF2, AP1B1, SLC5A8, GLI2, RSRC1, PIGY, TMEM127, USP47, EVI5L, CES4A, E2F4, BRME1, IGHV4-34, MAPK15, MRPL28, PSD, SPACA4, IMMP1L, NHERF4, SDF2, PKP1, CDH24, KRT6C, NKPD1, TROAP,
TARBP1, RPL13A, STX6, KCTD1, PES1, DLEC1, SULT4A1, SACK1H, ADCY3, PDCD1, LOC151174, CBY2, IGHV3-7, FXYD3, EPCIP, REM1, SLC6A18, PPY2P, SLC26A1, FETUB, CDRT15L2, NEUROG3, DOLPP1, MAFG-AS1, MSC,
SOHLH1, PYY2, KCNG2, SH3BP1, CIMAP1B, SF3B3, EXOC3L4, HSPA1B, ATG4D, HDAC10, HDHD5, EPO, FBXL19-AS1, IL38, TMEM105, HRH2, NT5C, MRPS34, MLN, APOA4, LOC100506895, FLJ40288, CACNA1F, AKR1C1, LKAAEAR1,
CDYL, ATMIN, DHODH, ASPRV1, DSCR10, TMEM9B, MORC2, BCR, GAPVD1, SH2D6, RDH8, ADAMTS13, SPRR3, CCNP, C22orf31, CCL1, KCND3, BRD9, GTF2H4, SUPT5H, POU5F1P4, CBX2, LOC100507480, CHST8, PERM1,
PPFIA3, HCCS, SLC43A2, COX6A2, GAL3ST2, CINP, CCDC120, AA06, ASMTL-AS1, ISLR2, LELP1, MOGS, SLC34A1, CEMP1, SIGLEC8, LOC389332, ATP7A, OR1G1, KLF16, DAB2IP, C9orf78, DYRK1B, CIMAP1C, SMTNL1, SRXN1,
KRABD3, LMTK2, ARHGAP10, GJA8, GLRA2, KRT1, RP9P, MFSD6L, COX5B, SDR42E1, MYL10, CCKAR, IGLV1-40, YWHAH, CLMB, GFER, TXNL4B, ELP4, CTNNBIP1, CCDC27, VANGL2, CDH22, EIF4G1, VWA5B1, FTCD,
GOLGA3, RANBP1, MTX2, CALML3, HSPB3, IGFALS, CACNA1I, GNB3, FPGS, LOC145694, LOC100130987, GALR3, ME1, HCG9, TMEM184A, MMP13, ADCY10, SERPINF2, GNAT1, NDUFAF8, FAM131A, TMEM250, TUBA4B, TMEM117, BANP,
INTS1, C9orf50, TMEM9, POLR2J, MAFG, RHD, ZC3H7B, BMX, SAPCD2, KLHL36, CLCN2, GRIN1, IGLV3-1, FREY1, FLYWCH2, PRM3, BCAN, INSYN1, SLC7A5, ADAMTS15, OR2L1P, CDR2L, WNK2, APOO, UBE2C,
ALX4, ETFB, MPP3, CNFN, SMAP1, TGS1, TIMM23, GAS2L2, NAE1, MPIG6B, TPSAB1, REX1BD, COL11A2, ZC3H8, STK11, SLC25A47, PGBDF, AQP6, SPRR1B, PFDN2, KHDC1L, NT5C3B, UROC1, NGB, NUDT1,
NSUN6, DSCR4, RBPJL, LPIN3, OR10H1, IL34, DYNLL2, CRCT1, NOS1, SET, KCNJ9, PIGA, ABCC1, LOC143188, WDR93, EXOC3L1, KLKB1, ZSCAN1, ST3GAL3, TIMM50, CCDC63, RMDN2, PHKA2, HIP1R, SRMS,
LOC100286922, PLA2G2E, SOWAHC, DNAAF8, MYH11, DNLZ, OR2B3, GAST, MRPL58, SLC6A11, TICRR, ASB10, TTC14, RPPH1, SHBG, GSTP1, SWI5, CTRB2, LINC00319, FOXJ2, CABP4, TLCD3B, CYP21A2, LARGE2, H3-4,
NCBP2, C3orf36, OR2C1, PSMA4, LOC100506585, LRRC28, LOC388780, TRIM7, DDT, B4GALT2, SLC36A1, CIAO2B, LHB, TRAPPC5, HSF4, LOC646214, PRPS2, CCDC9, ITGB1BP1, TEDC2, HSPA12B, IGLV2-14, USF1, PLIN5, KRT6B,
SEMA6B, GLTPD2, RFC4, SNF8, TUBA4A, ADRA2B, FHIP1B, MLYCD, DGCR5, ZMPSTE24, ARF5

Low expression (391):
TCTA, ZIC3, TTLL1, TYRP1, MIER1, ATG16L1, CFAP418, BDNF-AS, RHOA, ELP3, SLITRK3, ENTPD4, LRTM3, DCTN4, SLC9B1, YTHDF3, RASA2, YIPF3, IFT38, NOSTRIN, MUC7, TENT2, ATP6V1B2, WDR76, ZNF560,
RBMY3AP, CYSLTR2, PMS1, PARK7, STK38, CITED2, STK36, POLH, PPEF2, DNAI7, NEXN-AS1, MTMR7, VPS37A, CLEC4D, MINDY2, ZFYVE9, TXNIP, GTPBP2, TRAPPC13, RCAN2, CPA3, ZC2HC1B, RAB3C, MMAA, DMC1,
JAK1, MAN1A1, LOC728024, KDM6A, IFNA16, TUBE1, BCAR4, CPEB3, LAX1, ZC3H13, STARD6, LINGO2, VIRMA, ATXN2, UBE2L6, ZNF804A, SLC25A37, PSG11, CNTNAP1, CCNJ, LRRC72, CCDC89, CFL1, GPR19, USPL1,
XPNPEP1, ATM, IL18RAP, PROM1, CFAP46, ANKAR, CLK1, ERI1, GPATCH2L, HAL, EFCAB5, BNIP3L, ANAPC13, OR51B2, PEG3, ABHD18, TEX47, PLA2G3, ZNF547, FAM149B1, GRM6, MCPH1, ASIC3, ZNF154, CUEDC2,
WRN, PCM1, KCTD20, SYCP3, GLB1L, LINC00550, RMDN1, CRYZL1, PIK3CB, TNKS2, C2CD3, SMARCAL1, FLG, TYW5, LRSAM1, MYSM1, LMAN1, ADAMTS9-AS2, AGBL3, MAEL, CCDC25, TRIM23, STAU2, FBXW11, IFNA21,
SLC25A16, VPS13C, LY6G5B, RARRES1, SNX31, MIR646HG, ME3, LOC100507487, ZKSCAN5, CARF, CALR, ZNF763, SLC17A6, CEP63, ZNF417, CDKL3, ECD, ZSCAN32, TRIM35, AADACL2, BCL10, ZNF876P, PRKCSH, ARLN, TMEM161B,
LIN28A, ATE1, ANKRD13C-DT, FBXL13, KRT40, NSAP11, KCNK12, LPXN, YBEY, SEC22A, RBM22, ZMYM6, CDK17, AAAS, HYCC2, FNIP1, PAQR9, YWHAE, PEX2, SLC25A5-AS1, SLC35A5, EXOSC10, CYYR1, STK16, CMTM7,
SLC25A53, MAP1LC3B, CHMP7, PRUNE2, SNAPC3, ANKRD13C, FBXO38, TANK, UBB, PRKG2, CUL4B, NR2C1, RSPRY1, MYOZ2, SLC25A45, LRRFIP1, RXRB, OTUD4, ATP6V1A, LOC100507389, LOC100505797, LINC00612, SP1, C10orf88, LINC00901,
RAP1A, PRIM2, IGSF10, INTS4P1, SPATA7, STK4, WDR5B, UBR2, PRSS35, ERCC6L2, LETM2, TRAV39, PTGFR, CCDC196, SLC24A1, RNF122, RFPL2, GFM2, COL6A3, SF3B1, LINC00309, ALDH6A1, PPP4R2, MACROD2, CYP3A5,
PCMTD2, PTBP2, BLTP1, STAT1, TAF1B, CDNF, CCDC148, NAT1, SLC30A7, NHLRC3, FRA10AC1, COLEC10, SIDT1, POC5, MFF, ANP32D, DEFA5, SLC25A20, LOC100130428, LOC100506725, MAGEE2, DNAI4, SCG3, NAT2, TSC2,
FIZ1, SLC60A2, RMP64, ZNF549, EIF2A, APPL2, SFRP4, GAPT, LOC554206, TBC1D17, SFR1, ZMAT1, PICALM, MAML2, MICU1, ENPP6, PDAP1, TRPC3, XRN1, STATH, TRIP10, CCDC7, SIAE, CA13, PIWIL1,
COG3, CDKN2AIP, GP5, DDX17, LOC441601, MMUT, STAM2, ZNF597, BANF1, HMBOX1, STX12, TMEM156, GATC, ZFYVE26, RBM4, STAG3, ASTE1, ANO4, QTMAN, C3orf18, EGR3, FDFT1, MAPK8, DMRTC2, MARCHF7,
SLC25A27, RBMXL1, CSTF2T, EPC2, MATN3, MTTP, ASB14, NPY2R, ZNF347, ASCC3, ZNF354C, ZFY, DPPA4, HS2ST1, SECISBP2L, GET3, ZNF585B, MALRD1, LVRN, VPS52, TRAPPC1, HECTD3, ZNF846, SARS1, MPEG1,
SELENOF, ZNF382, TBC1D22B, SF3B4, LRRC63, ATP12A, TG, R3HDM2, CGA, LINC00619, CDH18, SAMD13, MINDY3, DCP2, ZBTB20, STXBP3, VGLL3, CATSPER1, LINC00518, BTLA, EEF1AKMT3, LOC100506713, F2RL2, THEM4, FLJ38379,
TRMT9B, PABIR3, UBE2D1, ACTN2, DTWD1, PPP2R2A, PTEN, ATG3, DNAH12, STX16, DPYSL2, GNRH1, PAH, CEP120, CENPQ, AIMP1, PHOSPHO2, PSMA3-AS1, ZC3H7A, KIF13B, RAD18, LOC286177, CRTAC1, ZNF155, NWD2,
LINC00052, SPTAN1, DBR1, TIPARP-AS1, GIMAP6, C10orf55, ZFYVE27, RSPO2, ZFY-AS1, C1orf94, ERICH3, CATSPERE, LINC01963, COPS8, PRMT9, DNAJC28

Gene list: HCC2814
cell line derived from lung (Cancer Cell Line Encyclopedia)
